# Ebstein Anomaly

Organism: Homo sapiens
Source: DisGeNET, all sources
Class: Congenital Abnormality

Score 0.3 or more (1):
- MYH7 (myosin heavy chain 7)

Score 0.1 to 0.3 (3):
BMPR1A, NONO, CDK8

Score below 0.1, mostly text-mined (6):
- NKX2-5 (NK2 homeobox 5)
- TPM1 (tropomyosin 1)
- GATA4 (GATA binding protein 4)
- HTC2 (hypertrichosis 2 (generalized, congenital))
- AKAP12 (A-kinase anchoring protein 12)
- CHDH (choline dehydrogenase)

UMLS: C0013481
